# zygotic determination of anterior/posterior axis, embryo

Organism: Rattus norvegicus
Source: Gene Ontology annotations
Aspect: biological process
Evidence codes: ISO sequence orthology

The specification of the anterior/posterior axis of the embryo by products of genes expressed in the zygote; exemplified in insects by the gap genes, pair rule genes and segment polarity gene cascade.

Genes annotated directly (2):
- Nckap1 (NCK-associated protein 1): acts upstream of or within, ISO
- Pcsk6 (proprotein convertase subtilisin/kexin type 6): acts upstream of or within, ISO

Further genes annotated to more specific terms (5):
- Neurog1 (neurogenin 1)
- Wt1 (WT1 transcription factor)
- Tifab (TIFA inhibitor)
- Rplp1 (ribosomal protein lateral stalk subunit P1)
- LOC100360522 (ribosomal protein P1-like)

Identifier: GO:0007354
Parent terms: is a anterior/posterior axis specification, embryo
Child terms with annotated genes: thorax and anterior abdomen determination (5)
